GO term: DNA replication proofreading
Species: Gallus gallus
Database: Gene Ontology annotations
Description: Correction of replication errors by DNA polymerase using a 3'-5' exonuclease activity.
Identifier: GO:0045004
Parent terms: is a DNA repair; is a DNA-templated DNA replication maintenance of fidelity
Aspect: biological process
Evidence codes: IBA biological aspect of ancestor; IEA electronic annotation

Genes annotated directly (2):
- POLG (DNA polymerase gamma, catalytic subunit): involved in, IEA
- POLE (DNA polymerase epsilon, catalytic subunit): involved in, IBA
